Relations of Homo sapiens MRPL37 in curated interaction databases, through Pathway Commons

MRPL37 interacts with AARS2 (BioGRID) [PMID 34079125]; ABCC2 (BioGRID) [PMID 22939629]; ACAD9 (BioGRID) [PMID 32877691]; ACOT2 (BioGRID) [PMID 26186194]; AGPS (BioGRID) [PMID 26344197]; ANLN (BioGRID) [PMID 31586073]; ATAD3A (IntAct) [PMID 22453275]; ATAD3B (IntAct) [PMID 22453275]; ATP5MG (BioGRID) [PMID 26344197]; AUH (BioGRID) [PMID 32877691]; AURKAIP1 (IntAct/BioGRID) [PMID 29568061, 32737313]; BIRC3 (BioGRID) [PMID 30948266]; BTRC (BioGRID) [PMID 25900982]; C1QBP (BioGRID) [PMID 32877691]; C9orf78 (BioGRID) [PMID 35241646]; CCDC90B (BioGRID) [PMID 32877691]; CCNF (BioGRID) [PMID 33729478, 36114006]; CFTR (IntAct) [PMID 36012204]; CHCHD1 (IntAct/BioGRID) [PMID 32737313, 32877691]; CLEC16A (BioGRID) [PMID 36538041]; COX15 (BioGRID) [PMID 32877691]; COX4I1 (BioGRID) [PMID 34079125]; COX8A (BioGRID) [PMID 34079125]; CS (BioGRID) [PMID 32877691, 34079125]; CUL3 (IntAct/BioGRID) [PMID 21145461].
MRPL37 interacts with CYC1 (BioGRID) [PMID 26344197]; CYLD (BioGRID) [PMID 27591049]; DAP3 (IntAct) [PMID 32737313]; DDX28 (BioGRID) [PMID 32877691]; DHRS4 (IntAct/BioGRID) [PMID 26186194, 28514442, 33961781]; DHX30 (BioGRID) [PMID 32877691]; DLD (BioGRID) [PMID 22939629]; DNAJA3 (BioGRID) [PMID 33957083]; DNAJC15 (BioGRID) [PMID 33957083]; DNAJC28 (BioGRID) [PMID 33957083]; DNLZ (IntAct/BioGRID) [PMID 28514442, 33961781]; DPF3 (BioGRID) [PMID 35945219]; DST (IntAct) [PMID 26496610]; EGLN3 (BioGRID) [PMID 26972000]; ELAVL1 (BioGRID) [PMID 29395067]; EMC1 (BioGRID) [PMID 27342126]; ENO1 (BioGRID) [PMID 22658674]; EXD2 (BioGRID) [PMID 32877691]; FAF2 (BioGRID) [PMID 22939629]; FASTKD3 (BioGRID) [PMID 32877691]; FASTKD5 (BioGRID) [PMID 32877691]; FBXO32 (BioGRID) [PMID 33462405]; FGF11 (BioGRID) [PMID 28027390]; FGFR3 (IntAct/BioGRID) [PMID 35384245]; FHIP2B (IntAct) [PMID 34882091].
MRPL37 interacts with GADD45GIP1 (IntAct/BioGRID) [PMID 25278503, 26186194, 28892042, 32737313, 33961781]; GATD3 (BioGRID) [PMID 32877691]; GFM1 (IntAct/BioGRID) [PMID 32737313, 32877691]; GFM2 (BioGRID) [PMID 32877691]; GRSF1 (BioGRID) [PMID 29395067, 32877691]; H1-7 (BioGRID) [PMID 33961781]; HINT2 (BioGRID) [PMID 32877691]; HNF4A (BIND) [PMID 14988562]; HNRNPA1 (BioGRID) [PMID 17643375, 25324306]; HNRNPM (BioGRID) [PMID 22939629]; HSCB (BioGRID) [PMID 33957083]; HSPD1 (IntAct/BioGRID) [PMID 26186194, 28514442, 29568061, 33961781]; IMMP1L (IntAct/BioGRID) [PMID 31617661]; IMMP2L (IntAct/BioGRID) [PMID 31617661]; JUN (IntAct) [PMID 25609649]; KLF12 (IntAct/BioGRID) [PMID 35140242]; KLF15 (IntAct/BioGRID) [PMID 35140242]; LARP7 (BioGRID) [PMID 29845934]; LONP1 (BioGRID) [PMID 33961781]; LRPPRC (BioGRID) [PMID 32877691]; LRRK2 (IntAct) [PMID 31046837]; LTK (IntAct/BioGRID) [PMID 35384245]; LTN1 (BioGRID) [PMID 29540532]; MALAT1 (BioGRID) [PMID 28973437]; MALSU1 (IntAct/BioGRID) [PMID 26186194, 28514442, 28892042, 33961781].
MRPL37 interacts with MCUB (BioGRID) [PMID 32877691]; MCUR1 (BioGRID) [PMID 32877691]; MDH2 (BioGRID) [PMID 32877691]; MEPCE (BioGRID) [PMID 29845934]; METTL15 (BioGRID) [PMID 32877691]; METTL17 (BioGRID) [PMID 32877691]; MGST3 (IntAct) [PMID 29568061]; MIEF1 (IntAct) [PMID 28892042]; MOV10 (BioGRID) [PMID 22658674]; MRM1 (BioGRID) [PMID 29568061]; MRPL1 (IntAct/BioGRID) [PMID 26496610, 33961781]; MRPL10 (IntAct/DIP/BioGRID) [PMID 22003127, 25278503, 28892042, 32737313, 33961781]; MRPL11 (IntAct/BioGRID) [PMID 25278503, 26186194, 28514442, 28892042, 32737313, 32877691 and 1 more]; MRPL12 (IntAct/DIP/BioGRID) [PMID 22003127, 22939629, 32737313, 33961781]; MRPL13 (IntAct/BioGRID) [PMID 25278503, 26186194, 26344197, 28514442, 28892042, 32737313 and 1 more]; MRPL14 (IntAct/BioGRID) [PMID 25278503, 26186194, 28892042, 32737313]; MRPL15 (IntAct/BioGRID) [PMID 25278503, 26186194, 28892042, 32737313, 33961781]; MRPL16 (IntAct/BioGRID) [PMID 25278503, 26186194, 28514442, 28892042, 32737313, 33961781]; MRPL17 (IntAct/BioGRID) [PMID 25278503, 26344197, 28892042, 32737313, 33961781]; MRPL18 (IntAct/BioGRID) [PMID 25278503, 26344197, 28892042, 33961781]; MRPL19 (IntAct/BioGRID) [PMID 25278503, 28892042, 32737313, 33961781]; MRPL2 (IntAct/BioGRID) [PMID 22939629, 25278503, 26186194, 28892042, 32737313, 33961781]; MRPL20 (IntAct/BioGRID) [PMID 25278503, 28892042, 32737313, 33961781]; MRPL21 (IntAct/BioGRID) [PMID 25278503, 28892042, 32737313, 33961781]; MRPL22 (IntAct/BioGRID) [PMID 25278503, 26344197, 28892042, 33961781].
MRPL37 interacts with MRPL23 (IntAct/BioGRID) [PMID 25278503, 28892042, 32737313, 33961781]; MRPL24 (IntAct/BioGRID) [PMID 22939629, 25278503, 26186194, 26344197, 28514442, 28892042 and 2 more]; MRPL27 (IntAct/BioGRID) [PMID 25278503, 26186194, 28514442, 28892042, 32737313, 33961781]; MRPL28 (IntAct/BioGRID) [PMID 25278503, 26186194, 26344197, 28514442, 28892042, 32737313 and 1 more]; MRPL3 (IntAct/BioGRID) [PMID 25278503, 26186194, 26344197, 28892042, 32737313, 33961781]; MRPL30 (IntAct/BioGRID) [PMID 25278503, 26186194, 28892042, 32737313, 33961781]; MRPL32 (IntAct/BioGRID) [PMID 22939629, 25278503, 26344197, 28892042, 32737313, 33961781]; MRPL33 (IntAct/BioGRID) [PMID 25278503, 28892042, 32737313, 33961781]; MRPL34 (IntAct/BioGRID) [PMID 25278503, 28892042, 32737313, 33961781]; MRPL35 (IntAct/BioGRID) [PMID 25278503, 28892042, 32737313, 33961781]; MRPL36 (IntAct) [PMID 25278503, 28892042, 32737313]; MRPL38 (IntAct/BioGRID) [PMID 22939629, 25278503, 26186194, 28514442, 28892042, 32737313 and 1 more]; MRPL39 (IntAct/BioGRID) [PMID 22939629, 25278503, 26186194, 26344197, 28892042, 32737313 and 1 more]; MRPL4 (IntAct/BioGRID) [PMID 25278503, 26186194, 28892042, 32737313, 33961781]; MRPL40 (IntAct/BioGRID) [PMID 22939629, 25278503, 26186194, 28514442, 28892042, 32737313 and 1 more]; MRPL41 (IntAct/BioGRID) [PMID 22939629, 25278503, 28892042, 32737313, 33961781]; MRPL42 (IntAct/BioGRID) [PMID 22939629, 25278503, 26186194, 28892042, 32737313, 33961781]; MRPL43 (IntAct/BioGRID) [PMID 25278503, 28892042, 32737313, 33961781]; MRPL44 (IntAct/BioGRID) [PMID 22939629, 25278503, 28892042, 32737313, 33961781]; MRPL45 (IntAct/DIP/BioGRID) [PMID 22003127, 22939629, 25278503, 26186194, 26344197, 28514442 and 3 more]; MRPL46 (IntAct/BioGRID) [PMID 25278503, 26186194, 28514442, 28892042, 32737313, 33961781]; MRPL47 (IntAct/BioGRID) [PMID 25278503, 26186194, 26344197, 28514442, 28892042, 32737313 and 1 more]; MRPL48 (IntAct/BioGRID) [PMID 25278503, 28892042, 32737313, 33961781]; MRPL49 (IntAct/BioGRID) [PMID 25278503, 26186194, 28514442, 28892042, 32737313, 33961781]; MRPL50 (IntAct/BioGRID) [PMID 22939629, 25278503, 26496610, 28514442, 28892042, 32737313 and 1 more].
MRPL37 interacts with MRPL51 (IntAct/BioGRID) [PMID 22939629, 25278503, 28514442, 28892042, 32737313, 33961781]; MRPL52 (IntAct/BioGRID) [PMID 25278503, 28892042, 33961781]; MRPL53 (IntAct/BioGRID) [PMID 25278503, 28892042, 32737313, 33961781]; MRPL54 (IntAct) [PMID 28892042, 32737313]; MRPL55 (IntAct/BioGRID) [PMID 26186194, 28514442, 28892042, 32737313, 33961781]; MRPL57 (IntAct/BioGRID) [PMID 25278503, 28892042, 32737313, 33961781]; MRPL58 (IntAct/BioGRID) [PMID 20186120, 25278503, 26186194, 26344197, 28892042, 32737313 and 2 more]; MRPL9 (IntAct/BioGRID) [PMID 22939629, 25278503, 26186194, 26344197, 26496610, 28892042 and 2 more]; MRPS10 (IntAct/DIP) [PMID 22003127, 32737313]; MRPS11 (IntAct) [PMID 32737313]; MRPS12 (IntAct/BioGRID) [PMID 32737313, 32877691]; MRPS14 (IntAct) [PMID 32737313]; MRPS15 (IntAct) [PMID 32737313]; MRPS16 (IntAct) [PMID 32737313]; MRPS17 (IntAct) [PMID 32737313]; MRPS18A (IntAct/BioGRID) [PMID 25278503, 28892042, 32737313, 33961781]; MRPS18B (IntAct/DIP) [PMID 22003127, 32737313]; MRPS18C (IntAct) [PMID 32737313]; MRPS2 (IntAct) [PMID 32737313]; MRPS21 (IntAct) [PMID 32737313]; MRPS22 (IntAct) [PMID 32737313]; MRPS23 (IntAct) [PMID 32737313]; MRPS24 (IntAct) [PMID 32737313]; MRPS25 (IntAct) [PMID 32737313]; MRPS26 (IntAct/BioGRID) [PMID 32737313, 32877691].
MRPL37 interacts with MRPS27 (IntAct/DIP) [PMID 22003127, 32737313]; MRPS28 (IntAct) [PMID 32737313]; MRPS30 (IntAct/BioGRID) [PMID 25278503, 26186194, 28514442, 28892042, 32737313, 33961781]; MRPS31 (IntAct) [PMID 32737313]; MRPS33 (IntAct) [PMID 32737313]; MRPS34 (IntAct) [PMID 32737313]; MRPS35 (IntAct) [PMID 32737313]; MRPS5 (IntAct) [PMID 32737313]; MRPS6 (IntAct) [PMID 32737313]; MRPS7 (IntAct) [PMID 32737313]; MRPS9 (IntAct) [PMID 32737313]; MRRF (BioGRID) [PMID 32877691]; MTCH2 (BioGRID) [PMID 26344197]; MTERF3 (BioGRID) [PMID 32877691]; MTFMT (BioGRID) [PMID 32877691]; MTG2 (BioGRID) [PMID 32877691]; MTIF2 (BioGRID) [PMID 32877691]; MTIF3 (BioGRID) [PMID 32877691]; MTNAP1 (BioGRID) [PMID 32877691]; MTRES1 (BioGRID) [PMID 32877691]; MTRF1 (BioGRID) [PMID 32877691]; MTRF1L (BioGRID) [PMID 32877691]; MTRFR (BioGRID) [PMID 32877691]; NAA40 (BioGRID) [PMID 33916271]; NANOG (BioGRID) [PMID 26687479].
MRPL37 interacts with NDUFAB1 (IntAct/BioGRID) [PMID 28892042, 33961781]; NEIL1 (BioGRID) [PMID 33961781]; NGRN (BioGRID) [PMID 32877691]; NPM1 (BioGRID) [PMID 23402259]; NR3C1 (BioGRID) [PMID 31182584]; NTRK1 (BioGRID) [PMID 25921289]; NXF1 (BioGRID) [PMID 22658674]; OTC (BioGRID) [PMID 32877691]; OXA1L (BioGRID) [PMID 33961781]; PDCD6 (BioGRID) [PMID 26344197]; PDHA1 (BioGRID) [PMID 34079125]; PDK1 (IntAct/BioGRID) [PMID 29568061]; PDP1 (IntAct/BioGRID) [PMID 26186194, 28514442, 33961781]; PDPR (BioGRID) [PMID 26186194, 33961781]; PLEKHA4 (BioGRID) [PMID 31091453]; PM20D2 (BioGRID) [PMID 26186194]; PMPCA (BioGRID) [PMID 32877691]; PMPCB (BioGRID) [PMID 32877691]; PRKCZ (BioGRID) [PMID 29491746]; PRKN (BioGRID) [PMID 35256949, 35509820]; PTCD3 (IntAct) [PMID 32737313]; PTPN11 (IntAct) [PMID 35384245]; RARA (BioGRID) [PMID 23402259]; RBMS2 (BioGRID) [PMID 33961781]; RECQL4 (BioGRID) [PMID 29229926].
MRPL37 interacts with RHOG (BioGRID) [PMID 31871319]; RMND1 (BioGRID) [PMID 32877691]; RPL10 (BioGRID) [PMID 33961781]; RPL13A (BioGRID) [PMID 33961781]; RPL19 (BioGRID) [PMID 33961781]; RPL37 (BioGRID) [PMID 33961781]; RPS6 (IntAct/BioGRID) [PMID 29568061]; RPS8 (BioGRID) [PMID 33961781]; RPUSD4 (BioGRID) [PMID 32877691]; SERBP1 (BioGRID) [PMID 28695742]; SHMT2 (BioGRID) [PMID 22658674]; SIRT4 (IntAct) [PMID 25525879]; SLIRP (BioGRID) [PMID 32877691]; SMN1 (IntAct/BioGRID) [PMID 21900206]; SMN2 (IntAct/BioGRID) [PMID 21900206]; SREK1 (BioGRID) [PMID 34133714]; SSBP1 (IntAct/BioGRID) [PMID 22453275, 32877691]; STOML2 (BioGRID) [PMID 26344197]; SURF1 (BioGRID) [PMID 32877691]; TACO1 (BioGRID) [PMID 32877691]; TBRG4 (BioGRID) [PMID 32877691]; TCF3 (BioGRID) [PMID 22354994]; TEFM (BioGRID) [PMID 32877691]; TFAM (BioGRID) [PMID 32877691]; TGOLN2 (IntAct/BioGRID) [PMID 29568061].
MRPL37 interacts with TK1 (IntAct/BioGRID) [PMID 21900206]; TMEM70 (BioGRID) [PMID 32877691]; TRAP1 (BioGRID) [PMID 34079125]; TRIM25 (BioGRID) [PMID 29117863]; TRIM28 (BioGRID) [PMID 29955894]; TRIM67 (BioGRID) [PMID 36215168]; TRMT61B (IntAct/BioGRID) [PMID 29568061]; TRUB2 (BioGRID) [PMID 32877691]; TSFM (BioGRID) [PMID 32877691]; TSR1 (BioGRID) [PMID 22939629]; TUFM (BioGRID) [PMID 32877691]; UBC (BioGRID) [PMID 23314748]; UBE2O (BioGRID) [PMID 36273042]; UQCRC2 (BioGRID) [PMID 26344197]; VIRMA (BioGRID) [PMID 29507755]; VWA8 (BioGRID) [PMID 32877691]; WIPI1 (BioGRID) [PMID 33499712]; YBX1 (IntAct/BioGRID) [PMID 22118625, 33961781]; YBX2 (BioGRID) [PMID 33961781]; ZC3HAV1 (BioGRID) [PMID 29395067]; ZRANB1 (BioGRID) [PMID 35944360].
MRPL37 is in a complex with DAP3 (CORUM) [PMID 14681386]; GADD45GIP1 (IntAct) [PMID 14681455, 25838379, 26789594, 27023846]; KGD4 (CORUM) [PMID 14681386]; LACTB (CORUM) [PMID 14681386]; MRPL1 (IntAct/CORUM) [PMID 14681386, 14681455, 25838379, 26789594, 27023846]; MRPL10 (IntAct/CORUM) [PMID 14681386, 14681455, 25838379, 26789594, 27023846]; MRPL11 (IntAct/CORUM) [PMID 14681386, 14681455, 25838379, 26789594, 27023846]; MRPL12 (IntAct/CORUM) [PMID 14681386, 14681455, 25838379, 26789594, 27023846]; MRPL13 (IntAct/CORUM) [PMID 14681386, 14681455, 25838379, 26789594, 27023846]; MRPL14 (IntAct/CORUM) [PMID 14681386, 14681455, 25838379, 26789594, 27023846]; MRPL15 (IntAct/CORUM) [PMID 14681386, 14681455, 25838379, 26789594, 27023846]; MRPL16 (IntAct/CORUM) [PMID 14681386, 14681455, 25838379, 26789594, 27023846]; MRPL17 (IntAct/CORUM) [PMID 14681386, 14681455, 25838379, 26789594, 27023846]; MRPL18 (IntAct/CORUM) [PMID 14681386, 14681455, 25838379, 26789594, 27023846]; MRPL19 (IntAct/CORUM) [PMID 14681386, 14681455, 25838379, 26789594, 27023846]; MRPL2 (IntAct/CORUM) [PMID 14681386, 14681455, 25838379, 26789594, 27023846]; MRPL20 (IntAct/CORUM) [PMID 14681386, 14681455, 25838379, 26789594, 27023846]; MRPL21 (IntAct/CORUM) [PMID 14681386, 14681455, 25838379, 26789594, 27023846]; MRPL22 (IntAct/CORUM) [PMID 14681386, 14681455, 25838379, 26789594, 27023846]; MRPL23 (IntAct/CORUM) [PMID 14681386, 14681455, 25838379, 26789594, 27023846]; MRPL24 (IntAct/CORUM) [PMID 14681386, 14681455, 25838379, 26789594, 27023846]; MRPL27 (IntAct/CORUM) [PMID 14681386, 14681455, 25838379, 26789594, 27023846]; MRPL28 (IntAct/CORUM) [PMID 14681386, 14681455, 25838379, 26789594, 27023846]; MRPL3 (IntAct/CORUM) [PMID 14681386, 14681455, 25838379, 26789594, 27023846]; MRPL30 (IntAct/CORUM) [PMID 14681386, 14681455, 25838379, 26789594, 27023846].
MRPL37 is in a complex with MRPL32 (IntAct/CORUM) [PMID 14681386, 14681455, 25838379, 26789594, 27023846]; MRPL33 (IntAct/CORUM) [PMID 14681386, 14681455, 25838379, 26789594, 27023846]; MRPL34 (IntAct/CORUM) [PMID 14681386, 14681455, 25838379, 26789594, 27023846]; MRPL35 (IntAct/CORUM) [PMID 14681386, 14681455, 25838379, 26789594, 27023846]; MRPL36 (IntAct/CORUM) [PMID 14681386, 14681455, 25838379, 26789594, 27023846]; MRPL38 (IntAct/CORUM) [PMID 14681386, 14681455, 25838379, 26789594, 27023846]; MRPL39 (IntAct/CORUM) [PMID 14681386, 14681455, 25838379, 26789594, 27023846]; MRPL4 (IntAct/CORUM) [PMID 14681386, 14681455, 25838379, 26789594, 27023846]; MRPL40 (IntAct/CORUM) [PMID 14681386, 14681455, 25838379, 26789594, 27023846]; MRPL41 (IntAct/CORUM) [PMID 14681386, 14681455, 25838379, 26789594, 27023846]; MRPL42 (IntAct/CORUM) [PMID 14681386, 14681455, 25838379, 26789594, 27023846]; MRPL43 (IntAct/CORUM) [PMID 14681386, 14681455, 25838379, 26789594, 27023846]; MRPL44 (IntAct/CORUM) [PMID 14681386, 14681455, 25838379, 26789594, 27023846]; MRPL45 (IntAct/CORUM) [PMID 14681386, 14681455, 25838379, 26789594, 27023846]; MRPL46 (IntAct/CORUM) [PMID 14681386, 14681455, 25838379, 26789594, 27023846]; MRPL47 (IntAct/CORUM) [PMID 14681386, 14681455, 25838379, 26789594, 27023846]; MRPL48 (IntAct/CORUM) [PMID 14681386, 14681455, 25838379, 26789594, 27023846]; MRPL49 (IntAct/CORUM) [PMID 14681386, 14681455, 25838379, 26789594, 27023846]; MRPL50 (IntAct/CORUM) [PMID 14681386, 14681455, 25838379, 26789594, 27023846]; MRPL51 (IntAct/CORUM) [PMID 14681386, 14681455, 25838379, 26789594, 27023846]; MRPL52 (IntAct/CORUM) [PMID 14681386, 14681455, 25838379, 26789594, 27023846]; MRPL53 (IntAct/CORUM) [PMID 14681386, 14681455, 25838379, 26789594, 27023846]; MRPL54 (IntAct/CORUM) [PMID 14681386, 14681455, 25838379, 26789594, 27023846]; MRPL55 (IntAct/CORUM) [PMID 14681386, 14681455, 25838379, 26789594, 27023846]; MRPL57 (IntAct) [PMID 14681455, 25838379, 26789594, 27023846].
MRPL37 is in a complex with MRPL58 (IntAct) [PMID 14681455, 25838379, 26789594, 27023846]; MRPL9 (IntAct/CORUM) [PMID 14681386, 14681455, 25838379, 26789594, 27023846]; MRPS10 (CORUM) [PMID 14681386]; MRPS11 (CORUM) [PMID 14681386]; MRPS12 (CORUM) [PMID 14681386]; MRPS14 (CORUM) [PMID 14681386]; MRPS15 (CORUM) [PMID 14681386]; MRPS16 (CORUM) [PMID 14681386]; MRPS17 (CORUM) [PMID 14681386]; MRPS18A (IntAct/CORUM) [PMID 14681386, 14681455, 25838379, 26789594, 27023846]; MRPS18B (CORUM) [PMID 14681386]; MRPS18C (CORUM) [PMID 14681386]; MRPS2 (CORUM) [PMID 14681386]; MRPS21 (CORUM) [PMID 14681386]; MRPS22 (CORUM) [PMID 14681386]; MRPS23 (CORUM) [PMID 14681386]; MRPS24 (CORUM) [PMID 14681386]; MRPS25 (CORUM) [PMID 14681386]; MRPS26 (CORUM) [PMID 14681386]; MRPS27 (CORUM) [PMID 14681386]; MRPS28 (CORUM) [PMID 14681386]; MRPS30 (IntAct/CORUM) [PMID 14681386, 14681455, 25838379, 26789594, 27023846]; MRPS31 (CORUM) [PMID 14681386]; MRPS33 (CORUM) [PMID 14681386]; MRPS34 (CORUM) [PMID 14681386].
MRPL37 is in a complex with MRPS35 (CORUM) [PMID 14681386]; MRPS5 (CORUM) [PMID 14681386]; MRPS6 (CORUM) [PMID 14681386]; MRPS7 (CORUM) [PMID 14681386]; MRPS9 (CORUM) [PMID 14681386].